Organism: Xenopus tropicalis
Source: Alliance of Genome Resources disease annotations
Evidence codes: IEA electronic annotation

Associated genes (5):
- gja1 (gap junction protein alpha 1): implicated via orthology, IEA based on GJA1 (Hsa)
- LOC116411725 (secreted Ly-6/uPAR-related protein 1-like): implicated via orthology, IEA based on SLURP1 (Hsa)
- krt9 (keratin 9, gene 1): implicated via orthology, IEA based on KRT9 (Hsa)
- jup (junction plakoglobin): implicated via orthology, IEA based on JUP (Hsa)
- tuft1 (tuftelin 1): implicated via orthology, IEA based on Tuft1 (Mmu)

Further genes annotated to more specific terms (20):
aagab aqp5 ctsc dsg1 gjb2 kank2 krt17 krt61 krt78 krt78.2 krt78.4 krt78.9 ltv1 mbtps2 perp rhbdf2 serpinb4 snap29 trpv3 wnt10a

Disease: palmoplantar keratosis
A keratosis characterized by abnormal thickening of the palms and the soles.
Identifier: DOID:3390
Synonyms: Hyperkeratosis Palmaris et Plantaris; Keratosis Palmaris et Plantaris; Palmoplantar Keratoderma; Palmoplantar Keratodermas; palmo-plantar keratodermas; Palmoplantar Keratoses
Parent terms: is a keratosis; is a Genetic Skin Diseases
Child terms with annotated genes: nonepidermolytic palmoplantar keratoderma (11); Bart-Pumphrey syndrome (1); CEDNIK syndrome (1); punctate palmoplantar keratoderma (1); mal de Meleda (1); inflammatory poikiloderma with hair abnormalities and acral keratoses (1); keratosis palmoplantaris striata (4); Vohwinkel syndrome (1); palmoplantar keratoderma-deafness syndrome (1); palmoplantar keratoderma-esophageal carcinoma syndrome (1); Naegeli-Franceschetti-Jadassohn syndrome (1); Schopf-Schulz-Passarge syndrome (1); mutilating palmoplantar keratoderma with periorificial keratotic plaques (3); Papillon-Lefevre disease (1); Diffuse Palmoplantar Keratoderma (6); Alopecia Congenita Keratosis Palmoplantaris (1)
